iModulon: ydaG iModulon
Species: Escherichia coli K-12 MG1655
Database: iModulonDB, dataset precise1k
Function: Unknown
Category: Uncharacterized
Method: independent component analysis of an RNA expression compendium
Expression variance explained: 0.15%

Member genes:
- kilR (b1352): Rac prophage; inhibitor of FtsZ, killing protein [Function unknown]
- ydaG (b1355): Rac prophage; uncharacterized protein YdaG [Function unknown]
- paaB (b1389): phenylacetyl-CoA 1,2-epoxidase subunit B [Secondary metabolites biosynthesis, transport, and catabolism]
- ydaF (b4527): Rac prophage; DUF1391 domain-containing protein YdaF [Function unknown]
